Organism: Homo sapiens
Source: Harmonizome dataset COSMIC Cell Line Gene CNV Profiles
Set type: cell line
Association: gene-cell line associations by copy number variation of gene across cell lines
Measurement: copy number variation by microarray

Low copy number (54):
MIR3612 ROS1 GOPC DCBLD1 CRYZ TYW3 TNNI3K FPGT-TNNI3K LRRIQ3 FPGT OR52N5 MIR876 MIR873 C9orf72 IFNK EQTN MOB3B REXO6P MIR4473 LRRC19 CAAP1 TEK PLAA IFT74 MLLT3
MIR4474 MIR491 SNORA30 LINGO2 LOC100506422 TUSC1 FOCAD HACD4 IFNB1 IFNW1 IZUMO3 IFNA21 IFNA4 IFNA16 IFNA17 IFNA14 IFNA10 IFNA7 IFNA22P IFNA5 KLHL9 ELAVL2 IFNA6 IFNA13 IFNA2
OR52N1 IFNA8 IFNA1 IFNE

Gene list: U-118-MG
Human neuronal glioblastoma (grade III) cell line. (BRENDA Tissue and Enzyme Source Ontology, BTO_0004605)
